# BMP receptor binding

Organism: Sus scrofa
Source: Gene Ontology annotations
Aspect: molecular function
Evidence codes: IBA biological aspect of ancestor; IEA electronic annotation

Binding to a BMP receptor.

Genes annotated directly (1):
- RSPO2 (R-spondin 2): enables, IBA

Genes annotated directly: enables, IEA (5):
BMP2 BMP6 BMP7 SCUBE3 SRC

Identifier: GO:0070700
Synonyms: bone morphogenetic protein receptor binding
Parent terms: is a transmembrane receptor protein serine/threonine kinase binding
